Compound: RO1166259-000
Species: Homo sapiens
Database: Probes & Drugs

Targets (4):
- MAPK14 (mitogen-activated protein kinase 14): inhibitor; biochemical pActivity 7.0; cellular pActivity 7.4
- MAPKAPK2 (MAPK activated protein kinase 2): inhibitor; biochemical pActivity 7.51
- MAPK11 (mitogen-activated protein kinase 11): inhibitor; biochemical pActivity 7.99
- CDC42BPG (CDC42 binding protein kinase gamma): inhibitor; biochemical pActivity 5.85
